Organism: Homo sapiens
Source: DSigDB
Evidence: PubChem bioassay activity

Targets (3):
- GFER (growth factor, augmenter of liver regeneration)
- ITGA4 (integrin subunit alpha 4)
- EHMT2 (euchromatic histone lysine methyltransferase 2): Potency 12.5893 uM

Compound: CHLOROGENIC ACID
